Organism: Xenopus tropicalis
Source: Gene Ontology annotations
Aspect: molecular function
Evidence codes: IBA biological aspect of ancestor; IEA electronic annotation; ISS sequence or structural similarity

Genes annotated directly (3):
- trabd2b (Trab domain containing 2B): enables, ISS; IBA
- pitrm1 (pitrilysin metallopeptidase 1): enables, ISS; IBA
- sprtn (SprT-like N-terminal domain): enables, IEA; ISS

Genes annotated directly: enables, IEA (49):
- LOC100489893 (sprT-like domain-containing protein Spartan)
- LOC105947635 (dorsal-ventral patterning tolloid-like protein 1)
- LOC116407534 (sprT-like domain-containing protein Spartan)
- LOC100485137 (sprT-like domain-containing protein Spartan)
- cirop (ciliated left-right organizer metallopeptidase)
- LOC108645256 (embryonic protein UVS.2)
- tll1 (tolloid like 1)
- astl2d.4 (astacin-like metallo-endopeptidase 2d gene 4)
- adam10 (ADAM metallopeptidase domain 10)
- LOC116407533 (sprT-like domain-containing protein Spartan)
- LOC101733166 (sprT-like domain-containing protein Spartan)
- atp23 (ATP23 metallopeptidase and ATP synthase assembly factor homolog)
- LOC116408078 (sprT-like domain-containing protein Spartan)
- yme1l1 (YME1 like 1 ATPase)
- sprtnl2 (SprT-like N-terminal domain like gene 2)
- LOC100498470 (sprT-like domain-containing protein Spartan)
- astl2a (astacin-like metallo-endopeptidase 2 gene a)
- LOC105948379 (sprT-like domain-containing protein Spartan)
- LOC116408069 (sprT-like domain-containing protein Spartan)
- LOC116407833 (uncharacterized LOC116407833)
- LOC100490068 (sprT-like domain-containing protein Spartan)
- LOC116407964 (sprT-like domain-containing protein Spartan)
- LOC116407805 (sprT-like domain-containing protein Spartan)
- LOC116410254 (embryonic protein UVS.2-like)
- LOC101732851 (sprT-like domain-containing protein Spartan)
- rce1 (Ras converting CAAX endopeptidase 1)
- LOC116408710 (sprT-like domain-containing protein Spartan)
- adam33 (ADAM metallopeptidase domain 33)
- LOC116407532 (sprT-like domain-containing protein Spartan)
- lmln (leishmanolysin like (metallopeptidase M8 family))
- LOC116408712 (sprT-like domain-containing protein Spartan)
- LOC116407963 (sprT-like domain-containing protein Spartan)
- LOC116407743 (sprT-like domain-containing protein Spartan)
- mmp9.2 (matrix metallopeptidase 9 gene 2)
- ybey (ybeY metalloendoribonuclease)
- XB5917669 (embryonic protein UVS.2-like)
- LOC100489571 (matrix metalloproteinase-18)
- LOC101732909 (sprT-like domain-containing protein Spartan)
- LOC116407689 (sprT-like domain-containing protein Spartan)
- afg3l1 (AFG3-like AAA ATPase 1)
- pmpca (peptidase (mitochondrial processing) alpha)
- LOC101732098 (sprT-like domain-containing protein Spartan)
- mmp8 (matrix metallopeptidase 8)
- LOC105948377 (sprT-like domain-containing protein Spartan)
- bmp1 (bone morphogenetic protein 1)
- accsl2
- astl3a (astacin-like metallo-endopeptidase 3a gene 1)
- LOC116408897 (collagenase 3-like)
- XB22065613 (provisional ortholog of SprT-like N-terminal domain)

Genes annotated directly: enables, IEA; IBA (102):
adamts13 adamts5 adam22 tll2l adam28.2 spg7 nln astl adamts10 mmp19l adam12 LOC116408605 mmp11 mmp13l astl3b.2 nrdc adamts17 adam19 astl3b.4 mmp3 XB990656 astl2d.2 mep1b adam13 astl2d.3
mmp1 phex zmpste24 ece2 astl3c trabd2a adamts20 mmp21l afg3l2 adamts4 LOC105946018 adamts9 mmp2 ece1 adamts2 adam15 oma1 mmp14 pmpcb mmp7 mbtps2 LOC101731804 mmp19 LOC116408899 LOC100496745
LOC100491547 mmp17 LOC100489735 adam11 LOC100491214 astl2f adamts7 LOC100493912 mipep mmp16 mmp9 LOC100491788 astl2g astl2b LOC100489842 mmp13 mmel1 adamts15 mmp25 adam28.3 mmp28 adamts16 adamts18 ecel1 LOC100488711
adamts1 thop1 adam23 mmp24 mmp23b adamts6 astl2d.5 mme mmp21 astl2d astl3a.3 adam28.4 mmp20 adamts8 adamts19 adam17 astl2c mep1a adam9 mmp15 adamts3 adam28 XB5949052 adamts12 adam9.2
ide adamts14

Genes annotated directly: enables, IBA (9):
- pappa2 (pappalysin 2)
- XB29208853
- LOC101732075
- pappa (pappalysin 1)
- accs (1-aminocyclopropane-1-carboxylate synthase homolog (inactive))
- LOC100486640
- LOC100497845 (ADAMTS-like protein 2)
- LOC116409544 (zinc metalloproteinase-disintegrin-like bothrojarin-1)
- adam21 (ADAM metallopeptidase domain 21)

Shown not to apply (1):
- adamtsl2 (ADAMTS like 2): enables, IBA

GO term: metalloendopeptidase activity
Catalysis of the hydrolysis of internal, alpha-peptide bonds in a polypeptide chain by a mechanism in which water acts as a nucleophile, one or two metal ions hold the water molecule in place, and charged amino acid side chains are ligands for the metal ions.
Identifier: GO:0004222
Parent terms: is a endopeptidase activity; is a metallopeptidase activity
Child terms with annotated genes: metalloendopeptidase activity involved in amyloid precursor protein catabolic process (1)
